# absent cochlear outer hair cell electromotility

Organism: Mus musculus
Source: Mouse Genome Informatics, Mammalian Phenotype annotations of single-gene genotypes

absence or loss of motility of the cochlear OHCs in response to electrical stimulation

Genes whose perturbation gives this phenotype (1):
- Slc26a5 (solute carrier family 26, member 5): Slc26a5<tm1Jnz>/Slc26a5<tm1Jnz> PMID:12239568

Identifier: MP:0004436
Synonyms: absent OHC electromotility
Parent terms: is a abnormal cochlear outer hair cell electromotility
